RWDD3 (Homo sapiens): relations recorded in curated interaction databases

RWDD3 interacts with HIF1A (IntAct/BioGRID/HPRD) [PMID 17956732, 25500545]; KIF20A (BioGRID) [PMID 31586073]; MBD4 (BioGRID) [PMID 31476572]; NFKBIA (IntAct/BioGRID/HPRD) [PMID 17956732]; NXF1 (BioGRID) [PMID 22658674]; PRC1 (BioGRID) [PMID 31586073]; SUMO1 (IntAct/BioGRID/HPRD) [PMID 17956732]; UBE2I (IntAct/BioGRID/HPRD) [PMID 17956732]; VHL (BioGRID) [PMID 25500545, 30890701].